# MP_ABNORMAL_THORACIC_VERTEBRAE_MORPHOLOGY

Organism: Mus musculus
Source: MSigDB 2026.2.Mm, Mammalian Phenotype Ontology

any structural anomaly of any or all of the thirteen bony segments of the spine located anterior to the lumbar vertebrae and posterior to the cervical vertebrae

Members (108):
1700093K21Rik, Acvr2b, Arl4d, Asxl2, Atpaf2, Axin1, Bmal1, Bmi1, Bmp4, Bmp5, Bmper, Btg2, Cacna1s, Cdx1, Cdx2, Cdx4, Chrd, Chtop, Dchs1, Dll3, Dmrt2, Dnm3os, Dnmt3b, Dscc1, Dusp4,
Dvl2, E2f6, Fat4, Fgfr1, Fgfr3, Flnb, Fshr, Gdf11, Gt(ROSA)26Sor, Hells, Hoxa10, Hoxa11, Hoxa6, Hoxb5, Hoxb6, Hoxb8, Hoxc10, Hoxc4, Hoxc6, Hoxc8, Hoxc9, Hoxd8, Jarid2, Kat2a, Kat6a,
Kmt2a, Ky, Lfng, Lmnb1, Ltbp3, Mesp2, Mllt3, Mtf2, Myf5, Myoz1, Nacc1, Ndc1, Ndrg2, Nkx3-2, Npr3, Nrarp, Pax1, Pcgf2, Pcgf6, Pcsk5, Pdgfra, Pgap1, Phc2, Ppp5c, Prrx1,
Psip1, Ptk7, Rai1, Rara, Rarg, Rnf2, Ror2, Rpl38, Scube3, Sf3b1, Sf3b4, Slc35a3, Smarcad1, Sumf1, Suz12, T, Tapt1, Tasp1, Tbx15, Tbx18, Tbx6, Tert, Tnf, Tnfsf14, Tshz1,
Twsg1, Vrtn, Wbp11, Wfikkn1, Wnt3a, Zbtb16, Zc3hc1, Zmpste24

Exact source: MP:0003047
